Organism: Homo sapiens
Source: Harmonizome dataset HMDB Metabolites of Enzymes
Set type: metabolite
Association: protein-metabolite associations by manual literature curation
Measurement: association by literature curation

Genes (34):
- APOA1 (apolipoprotein A1)
- APOA4 (apolipoprotein A4)
- APOA5 (apolipoprotein A5)
- APOB (apolipoprotein B)
- APOC3 (apolipoprotein C3)
- APOE (apolipoprotein E)
- CD36 (CD36 molecule (CD36 blood group))
- CEL (carboxyl ester lipase)
- CES1 (carboxylesterase 1)
- CETP (cholesteryl ester transfer protein)
- CPT1A (carnitine palmitoyltransferase 1A)
- CPT1B (carnitine palmitoyltransferase 1B)
- CPT2 (carnitine palmitoyltransferase 2)
- DGAT1 (diacylglycerol O-acyltransferase 1)
- DGAT2 (diacylglycerol O-acyltransferase 2)
- LIPA (lipase A, lysosomal acid type)
- LIPC (lipase C, hepatic type)
- LIPE (lipase E, hormone sensitive type)
- LIPF (lipase F, gastric type)
- LIPG (lipase G, endothelial type)
- LPL (lipoprotein lipase)
- MGLL (monoglyceride lipase)
- MOGAT1 (monoacylglycerol O-acyltransferase 1)
- MOGAT2 (monoacylglycerol O-acyltransferase 2)
- MOGAT3 (monoacylglycerol O-acyltransferase 3)
- MTTP (microsomal triglyceride transfer protein)
- P4HB (prolyl 4-hydroxylase subunit beta)
- PLB1 (phospholipase B1)
- PNLIP (pancreatic lipase)
- PNLIPRP1 (pancreatic lipase related protein 1)
- PNLIPRP2 (pancreatic lipase related protein 2 (gene/pseudogene))
- PNPLA3 (patatin like domain 3, 1-acylglycerol-3-phosphate O-acyltransferase)
- PNPLA4 (patatin like domain 4, phospholipase and triacylglycerol lipase)
- SLC27A1 (solute carrier family 27 member 1)

Gene list: TG(14:1(9Z)/22:4(7Z,10Z,13Z,16Z)/20:4(5Z,8Z,11Z,14Z))
Link: http://www.hmdb.ca/metabolites/HMDB48219
